# 17420285-Table1

Organism: Homo sapiens
Source: Harmonizome dataset GeneSigDB Published Gene Signatures
Set type: PubMedID
Association: gene-PubMedID associations by PubMedID of publication reporting gene signature
Measurement: association by data aggregation

Genes (22):
CTSK, NID2, IL1RN, TMBIM1, STK39, CHD1, UBE2D3, SACS, MCC, TRPC6, C1QBP, SFPQ, AUP1, ALG5, CREG1, BDH2, PRDX3, HIF1A, NCKAP1, DEDD, STIM1, NCK1

Study: PMID:17420285
Link: http://genesigdb.org/genesigdb/signaturedetail.jsp?signatureId=17420285-Table1
